Disease: PSEUDOHYPOALDOSTERONISM, TYPE IB3, AUTOSOMAL RECESSIVE
Species: Homo sapiens
Database: Rat Genome Database disease ontology annotations
Description: This disease is characterized by renal salt wasting and high concentrations of sodium in sweat, stool, and saliva. The disorder involves multiple organ systems and is especially threatening in the neonatal period. Laboratory evaluation shows hyponatremia, hyperkalemia, and increased plasma renin activity with high serum aldosterone concentrations. Respiratory tract infections are common in affected children and may be mistaken for cystic fibrosis. Aggressive salt replacement and control of hyperkalemia results in survival, and the disorder appears to become less severe with age
Identifier: DOID:9006708
Synonyms: autosomal recessive pseudohypoaldosteronism type IB3; PHA1B3
Parent terms: is a autosomal recessive pseudohypoaldosteronism type 1
Evidence codes: IAGP association of genotype and phenotype

Genes annotated directly (1):
- SCNN1G (sodium channel epithelial 1 subunit gamma): IAGP from ClinVar; IAGP from OMIM; IAGP from ClinVar PMID:12473862; 3 more
